mannosyl-glycoprotein endo-beta-N-acetylglucosaminidase activity
Bos taurus, Gene Ontology annotations

Catalysis of the endohydrolysis of the N,N'-diacetylchitobiosyl unit in high-mannose glycopeptides and glycoproteins containing the -[Man(GlcNAc)2]Asn-structure. One N-acetyl-D-glucosamine residue remains attached to the protein; the rest of the oligosaccharide is released intact.

Identifier: GO:0033925
Parent terms: is a hydrolase activity, hydrolyzing O-glycosyl compounds
Aspect: molecular function
Evidence codes: IEA electronic annotation

Genes annotated directly (1):
- ENGASE (endo-beta-N-acetylglucosaminidase): enables, IEA
